# COL4A2

Organism: Homo sapiens
Source: miEAA, NPInter mature

microRNAs (86):
hsa-miR-106a-3p, hsa-miR-106b-3p, hsa-miR-1182, hsa-miR-1256, hsa-miR-1266-5p, hsa-miR-1271-5p, hsa-miR-1276, hsa-miR-1287-5p, hsa-miR-129-2-3p, hsa-miR-129-5p, hsa-miR-1297, hsa-miR-1306-3p, hsa-miR-130a-3p, hsa-miR-130b-3p, hsa-miR-135a-3p, hsa-miR-140-3p, hsa-miR-143-3p, hsa-miR-147a, hsa-miR-16-1-3p, hsa-miR-17-3p, hsa-miR-186-3p, hsa-miR-192-3p, hsa-miR-19a-3p, hsa-miR-19b-1-5p, hsa-miR-19b-2-5p,
hsa-miR-20a-3p, hsa-miR-20b-3p, hsa-miR-215-5p, hsa-miR-217-5p, hsa-miR-221-3p, hsa-miR-222-3p, hsa-miR-23a-3p, hsa-miR-23b-3p, hsa-miR-26a-2-3p, hsa-miR-26b-3p, hsa-miR-296-3p, hsa-miR-29a-3p, hsa-miR-29b-1-5p, hsa-miR-29b-2-5p, hsa-miR-29c-3p, hsa-miR-302a-3p, hsa-miR-302b-3p, hsa-miR-302c-3p, hsa-miR-302d-3p, hsa-miR-302e, hsa-miR-30c-1-3p, hsa-miR-30c-2-3p, hsa-miR-3130-3p, hsa-miR-3151-5p, hsa-miR-3162-5p,
hsa-miR-328-3p, hsa-miR-372-3p, hsa-miR-373-3p, hsa-miR-374a-3p, hsa-miR-377-3p, hsa-miR-379-3p, hsa-miR-4265, hsa-miR-4296, hsa-miR-4302, hsa-miR-4458, hsa-miR-4500, hsa-miR-486-3p, hsa-miR-497-3p, hsa-miR-512-3p, hsa-miR-518c-3p, hsa-miR-519a-3p, hsa-miR-519b-3p, hsa-miR-519c-3p, hsa-miR-519d-3p, hsa-miR-520a-3p, hsa-miR-520b-3p, hsa-miR-520c-3p, hsa-miR-520d-3p, hsa-miR-520e-3p, hsa-miR-526b-3p,
hsa-miR-544b, hsa-miR-548d-3p, hsa-miR-562, hsa-miR-595, hsa-miR-615-3p, hsa-miR-9-3p, hsa-miR-92a-1-5p, hsa-miR-93-3p, hsa-miR-95-3p, hsa-miR-96-3p, hsa-miR-98-5p
